# chemical compound accumulation: decreased (calcium ion)

Organism: Saccharomyces cerevisiae S288C
Source: Saccharomyces Genome Database phenotype annotations

Genes whose perturbation gives this phenotype (79):
- HIS6 (1-(5-phosphoribosyl)-5- ((5-phosphoribosylamino)methylideneamino)imidazole-4-carboxamide isomerase HIS6): null, systematic mutation set PMID:23151179
- RPP2B (ribosomal protein P2 RPP2B): null, systematic mutation set PMID:23151179
- CRH1 (transglycosylase): null, systematic mutation set PMID:23151179
- SLH1 (RNA helicase): null, systematic mutation set PMID:23151179
- YHR095W: null, systematic mutation set PMID:23151179
- TRX2 (thioredoxin TRX2): null, systematic mutation set PMID:23151179
- YGR176W: null, systematic mutation set PMID:23151179
- PXP1 (putative indolepyruvate decarboxylase family protein): null, systematic mutation set PMID:23151179
- MDM36 (Mdm36p): null, systematic mutation set PMID:23151179
- PDX1 (Pdx1p): null, systematic mutation set PMID:23151179
- YIL086C (uncharacterized protein): null, systematic mutation set PMID:23151179
- RPD3 (histone deacetylase RPD3): null, systematic mutation set PMID:23151179
- MSM1 (methionine--tRNA ligase MSM1): null, systematic mutation set PMID:23151179
- CYC8 (transcription regulator CYC8): null, systematic mutation set PMID:23151179
- TIM13 (protein translocase subunit TIM13): null, systematic mutation set PMID:23151179
- GCN4 (amino acid starvation-responsive transcription factor GCN4): null, systematic mutation set PMID:23151179
- DNF1 (aminophospholipid-translocating P4-type ATPase DNF1): null, systematic mutation set PMID:23151179
- PSD2 (phosphatidylserine decarboxylase 2): null, systematic mutation set PMID:23151179
- YCL007C: null, systematic mutation set PMID:23151179
- MTF1 (RNA polymerase specificity factor): null, systematic mutation set PMID:23151179
- ATF2 (alcohol O-acetyltransferase): null, systematic mutation set PMID:23151179
- ARO10 (phenylpyruvate decarboxylase ARO10): null, systematic mutation set PMID:23151179
- VAB2 (Vab2p): null, systematic mutation set PMID:23151179
- SUS1 (Sus1p): null, systematic mutation set PMID:23151179
- YEL008W (uncharacterized protein): null, systematic mutation set PMID:23151179
- MST1 (threonine--tRNA ligase MST1): null, systematic mutation set PMID:23151179
- NOP16 (Nop16p): null, systematic mutation set PMID:23151179
- EFT2 (elongation factor 2): null, systematic mutation set PMID:23151179
- ISW2 (DNA translocase): null, systematic mutation set PMID:23151179
- MIT1 (Mit1p): null, systematic mutation set PMID:23151179
- RPS0A (40S ribosomal protein uS2 RPS0A): null, systematic mutation set PMID:23151179
- YDR426C: null, systematic mutation set PMID:23151179
- PCT1 (choline-phosphate cytidylyltransferase): null, systematic mutation set PMID:23151179
- AIM33 (cytochrome-b5 reductase): null, systematic mutation set PMID:23151179
- MAL12 (alpha-glucosidase MAL12): null, systematic mutation set PMID:23151179
- TDH3 (glyceraldehyde-3-phosphate dehydrogenase (phosphorylating) TDH3): null, systematic mutation set PMID:23151179
- KTI11 (Kti11p): null, systematic mutation set PMID:23151179
- YLR108C (uncharacterized protein): null, systematic mutation set PMID:23151179
- MHF2 (Mhf2p): null, systematic mutation set PMID:23151179
- APE1 (metalloaminopeptidase APE1): null, systematic mutation set PMID:23151179
- YPR099C (uncharacterized protein): null, systematic mutation set PMID:23151179
- YML084W: null, systematic mutation set PMID:23151179
- VMA3 (H(+)-transporting V0 sector ATPase subunit c): null, systematic mutation set PMID:23151179
- YDR003W-A (uncharacterized protein): null, systematic mutation set PMID:23151179
- YGR160W: null, systematic mutation set PMID:23151179
- PXP3 (Pxp3p): null, systematic mutation set PMID:23151179
- RNH70 (Rnh70p): null, systematic mutation set PMID:23151179
- MDJ2 (Mdj2p): null, systematic mutation set PMID:23151179
- YPR064W (uncharacterized protein): null, systematic mutation set PMID:23151179
- YHL042W (uncharacterized protein): null, systematic mutation set PMID:23151179
- ZRC1 (Zn(2+) transporter ZRC1): null, systematic mutation set PMID:23151179
- DUG2 (glutamine amidotransferase subunit DUG2): null, systematic mutation set PMID:23151179
- TRS65 (Trs65p): null, systematic mutation set PMID:23151179
- GTO1 (omega-class glutathione transferase): null, systematic mutation set PMID:23151179
- SAC7 (GTPase-activating protein SAC7): null, systematic mutation set PMID:23151179
- PUF6 (Puf6p): null, systematic mutation set PMID:23151179
- AIM36 (Aim36p): null, systematic mutation set PMID:23151179
- YEL025C (uncharacterized protein): null, systematic mutation set PMID:23151179
- CPR3 (peptidylprolyl isomerase CPR3): null, systematic mutation set PMID:23151179
- EDC3 (Edc3p): null, systematic mutation set PMID:23151179
- VMA16 (H(+)-transporting V0 sector ATPase subunit c''): null, systematic mutation set PMID:23151179
- YBL071C-B (uncharacterized protein): null, systematic mutation set PMID:23151179
- RTS3 (Rts3p): null, systematic mutation set PMID:23151179
- YAL067W-A (uncharacterized protein): null, systematic mutation set PMID:23151179
- SNG1 (Sng1p): null, systematic mutation set PMID:23151179
- SER2 (phosphoserine phosphatase): null, systematic mutation set PMID:23151179
- YEL014C (uncharacterized protein): null, systematic mutation set PMID:23151179
- KCS1 (inositol polyphosphate kinase KCS1): null, systematic mutation set PMID:23151179
- YGR273C (uncharacterized protein): null, systematic mutation set PMID:23151179
- HSC82 (Hsp90 family chaperone HSC82): null, systematic mutation set PMID:23151179
- RTA1 (Rta1p): null, systematic mutation set PMID:23151179
- ATO3 (putative ammonium permease ATO3): null, systematic mutation set PMID:23151179
- NRS1 (Nrs1p): null, systematic mutation set PMID:23151179
- YCR006C (uncharacterized protein): null, systematic mutation set PMID:23151179
- ANB1 (translation elongation factor eIF-5A): null, systematic mutation set PMID:23151179
- NSR1 (Nsr1p): null, systematic mutation set PMID:23151179
- YBR182C-A (uncharacterized protein): null, systematic mutation set PMID:23151179
- GRE3 (trifunctional aldehyde reductase/xylose reductase/glucose 1-dehydrogenase (NADP(+))): null, systematic mutation set PMID:23151179
- CBP4 (Cbp4p): null, systematic mutation set PMID:23151179

Parent terms: is a chemical compound accumulation: decreased
